CD3E
Homo sapiens, miEAA, miRTarBase mature

microRNAs (19):
hsa-miR-6797-5p, hsa-miR-6133, hsa-miR-6129, hsa-miR-6127, hsa-miR-4430, hsa-miR-6090, hsa-miR-4525, hsa-miR-4779, hsa-miR-6130, hsa-miR-4510, hsa-miR-5010-5p, hsa-miR-3652, hsa-miR-4772-5p, hsa-miR-1249-5p, hsa-miR-3155b, hsa-miR-3135b, hsa-miR-4781-5p, hsa-miR-3155a, hsa-miR-484
